GO term: Gin4 complex
Species: Aspergillus nidulans FGSC A4
Database: Gene Ontology annotations
Description: A protein complex involved in septin ring formation during mitosis. In Saccharomyces cerevisiae it consists of BNI5, CDC3, CDC10, CDC11, CDC12, GIN4, NAP1 and SHS1. At least 2 GIN4 molecules are involved.
Identifier: GO:1990317
Synonyms: Gin4-septin complex
Parent terms: is a serine/threonine protein kinase complex; part of cellular bud neck septin ring
Aspect: cellular component
Evidence codes: IEA electronic annotation

Genes annotated directly (1):
- nap1 (histone chaperone NAP1): part of, IEA
